# renal cysts and diabetes syndrome

Organism: Xenopus tropicalis
Source: Alliance of Genome Resources disease annotations
Evidence codes: IEA electronic annotation

A maturity-onset diabetes of the young characterized by abnormal renal development resuting in non-diabetic kidney disease and diabetes that has material basis in mutation in the HNF1B gene on chromosome 17q12.

Associated genes (1):
- hnf1b (HNF1 homeobox B): implicated via orthology, IEA based on HNF1B (Hsa)

Identifier: DOID:0111101
Synonyms: ADTKD3; atypical familial juvenile hyperuricemic nephropathy; atypical FJHN; CAKUT WITH DIABETES; CONGENITAL ANOMALIES OF THE KIDNEY AND URINARY TRACT WITH DIABETES; familial hypoplastic glomerulocystic kidney
Parent terms: is a maturity-onset diabetes of the young; is a autosomal dominant tubulointerstitial kidney disease; is a cystic kidney disease; is a central nervous system disease
